Organism: Homo sapiens
Source: Enrichr library huMAP
Set type: proteins that physically interact with the named protein or belong to its complex
Resource: http://proteincomplexes.org/

Genes (38):
- RSL1D1 (ribosomal L1 domain containing 1)
- FTSJ3 (FtsJ RNA 2'-O-methyltransferase 3)
- GLYR1 (glyoxylate reductase 1 homolog)
- RPS13 (ribosomal protein S13)
- CCDC137 (coiled-coil domain containing 137)
- NOP53 (NOP53 ribosome biogenesis factor)
- RPS24 (ribosomal protein S24)
- KRI1 (KRI1 homolog)
- RRP12 (ribosomal RNA processing 12 homolog)
- ZNF512 (zinc finger protein 512)
- SRP72 (signal recognition particle 72)
- DDX24 (DEAD-box helicase 24)
- GZF1 (GDNF inducible zinc finger protein 1)
- REXO4 (RNA exonuclease 4)
- GNL3 (G protein nucleolar 3)
- IMP4 (IMP U3 small nucleolar ribonucleoprotein 4)
- GTPBP4 (GTP binding protein 4)
- PURA (purine rich element binding protein A)
- LARP1 (La ribonucleoprotein 1, translational regulator)
- POP1 (POP1 ribonuclease P/MRP subunit)
- BRIX1 (biogenesis of ribosomes BRX1)
- IMP3 (IMP U3 small nucleolar ribonucleoprotein 3)
- DDX27 (DEAD-box helicase 27)
- GNL2 (G protein nucleolar 2)
- NSA2 (NSA2 ribosome biogenesis factor)
- ZCCHC3 (zinc finger CCHC-type containing 3)
- SURF6 (surfeit 6)
- HP1BP3 (heterochromatin protein 1 binding protein 3)
- RPS5 (ribosomal protein S5)
- DDX21 (DExD-box helicase 21)
- DHX30 (DExH-box helicase 30)
- RPL15 (ribosomal protein L15)
- ZNF771 (zinc finger protein 771)
- MYBBP1A (MYB binding protein 1a)
- DDX18 (DEAD-box helicase 18)
- PPAN (peter pan homolog)
- KRR1 (KRR1 small subunit processome component)
- RBM28 (RNA binding motif protein 28)

Gene set: AATF
